MP:0001412 excessive scratching
Mus musculus, Enrichr library MGI Mammalian Phenotype 2017

Set type: genes associated with a phenotype

Genes (12):
- Atp2b4 (ATPase, Ca++ transporting, plasma membrane 4)
- Bhlhe22 (basic helix-loop-helix family, member e22)
- Cacna1c (calcium channel, voltage-dependent, L type, alpha 1C subunit)
- Col17a1 (collagen, type XVII, alpha 1)
- CTSV
- Grhl3 (grainyhead like transcription factor 3)
- Mapt (microtubule-associated protein tau)
- Ndn (necdin, MAGE family member)
- Nfkbiz (nuclear factor of kappa light polypeptide gene enhancer in B cells inhibitor, zeta)
- Prdm8 (PR domain containing 8)
- Rad23b (RAD23 homolog B, nucleotide excision repair protein)
- Tmem79 (transmembrane protein 79)
